Transcription factor: Coop (Corepressor of Pangolin)
Organism: Drosophila melanogaster
Source: TFLink, small- and large-scale evidence

Targets (36):
Coop, Tasp1, CG13018, mamo-RC, pippin, NFAT, CG42502, mamo, puc, Evi5, NK7.1, CG31998, CG4238, Rab8, CG10570, CG34346-RD, HP5, brm, mRpL23, CG13016, Rab8-RA, speck, La, Arl1, CG1607,
CG31998-RA, HP5-RB, RtGEF, Oatp30B, CG11071-RA, Usp32, Hayan, Oatp30B-RC, Cks30A, Jheh1, CG3009
